Organism: Canis lupus familiaris
Source: Gene Ontology annotations
Aspect: biological process
Evidence codes: IBA biological aspect of ancestor; IEA electronic annotation

Genes annotated directly: involved in, IEA (9):
- SEC23A (SEC23 homolog A, COPII coat complex component)
- TBC1D20 (TBC1 domain family member 20)
- SEC31A (SEC31 homolog A, COPII coat complex component)
- SAR1B (secretion associated Ras related GTPase 1B)
- SAR1A (secretion associated Ras related GTPase 1A)
- MIA3 (MIA SH3 domain ER export factor 3)
- SURF4 (surfeit 4)
- RAB1A (RAB1A, member RAS oncogene family)
- SEC24C (SEC24 homolog C, COPII coat complex component)

Genes annotated directly: involved in, IBA; IEA (5):
SEC23B, SEC24A, SEC24B, SEC24D, SEC31B

GO term: COPII-coated vesicle cargo loading
The formation of a macromolecular complex between the COPII coat proteins and proteins and/or lipoproteins that are going to be transported by the COPII vesicle to the Golgi.
Identifier: GO:0090110
Synonyms: cargo loading into COPII vesicle; cargo loading into COPII-coated vesicle; cargo selection into COPII-coated vesicle
Parent terms: is a vesicle cargo loading; is a intracellular transport; part of COPII-coated vesicle budding
